2-oxoglutarate-dependent tRNA 5-methylcytidine formyltransferase activity
Macaca mulatta, Gene Ontology annotations

Catalysis of the reaction: 5-methylcytidine(34) in mitochondrial tRNA(Met) + 2 2-oxoglutarate + 2 O2 = 5-formylcytidine(34) in mitochondrial tRNA(Met) + 2 succinate + 2 CO2 + H2O.

Identifier: GO:0160290
Parent terms: is a 2-oxoglutarate-dependent dioxygenase activity; is a catalytic activity, acting on a tRNA
Aspect: molecular function
Evidence codes: IEA electronic annotation

Genes annotated directly (1):
- ALKBH1 (alkB homolog 1, histone H2A dioxygenase): enables, IEA
